# CLMN

Organism: Homo sapiens
Source: miEAA, miRTarBase mature

microRNAs (20):
hsa-miR-4691-5p hsa-miR-378j hsa-miR-6792-3p hsa-miR-3667-3p hsa-miR-4320 hsa-miR-6756-3p hsa-miR-7113-3p hsa-miR-6749-3p hsa-miR-4292 hsa-miR-500b-3p hsa-miR-4756-3p hsa-miR-6791-5p hsa-miR-1295b-5p hsa-miR-192-3p hsa-miR-1912-3p hsa-miR-6839-5p hsa-miR-4776-3p hsa-miR-4308 hsa-miR-335-5p hsa-miR-4480
